Organism: Homo sapiens
Source: Rat Genome Database disease ontology annotations
Evidence codes: HEP high-throughput expression pattern; IEP expression pattern

Genes annotated directly (2):
- HNF1A (HNF1 homeobox A): IEP PMID:15649945
- BIRC5 (baculoviral IAP repeat containing 5): exacerbates, HEP PMID:31964418

Disease: chromophobe renal cell carcinoma
A renal cell carcinoma that has material basis in chromophobe cell that appear pale when viewed under microscope, but that are larger and display different features than clear cells.
Identifier: DOID:4471
Synonyms: chromophobe adenocarcinoma; chromophobe carcinoma of kidney; kidney chromophobe; renal cell carcinoma, chromophobe cell
Parent terms: is a renal cell carcinoma
